PMC9380745-supp 079277.122 Supplemental Table 3.xlsx-DHX34 DE UP With AS-target Id
Homo sapiens, Enrichr library Rummagene signatures

Study: PMC9380745
Set type: gene sets mined from supplementary tables of open-access papers
Resource: https://rummagene.com/

Labelled up (42):
- AGO1 (argonaute RISC component 1)
- AGO2 (argonaute RISC catalytic component 2)
- ANAPC1 (anaphase promoting complex subunit 1)
- AP2B1 (adaptor related protein complex 2 subunit beta 1)
- APOC1 (apolipoprotein C1)
- ARCN1 (archain 1 coat protein complex I subunit delta)
- ATG2A (autophagy related 2A)
- BCAT1 (branched chain amino acid transaminase 1)
- CDK12 (cyclin dependent kinase 12)
- CDK6 (cyclin dependent kinase 6)
- CHD1 (chromodomain helicase DNA binding protein 1)
- DCAF7 (DDB1 and CUL4 associated factor 7)
- ECPAS (Ecm29 proteasome adaptor and scaffold)
- FLII (FLII actin remodeling protein)
- FURIN (furin, paired basic amino acid cleaving enzyme)
- GSE1 (Gse1 coiled-coil protein)
- HCFC1 (host cell factor C1)
- HIPK1 (homeodomain interacting protein kinase 1)
- HNRNPL (heterogeneous nuclear ribonucleoprotein L)
- KDM3B (lysine demethylase 3B)
- LDB1 (LIM domain binding 1)
- LINGO1 (leucine rich repeat and Ig domain containing 1)
- NNT (nicotinamide nucleotide transhydrogenase)
- PLEKHM2 (pleckstrin homology and RUN domain containing M2)
- POM121 (POM121 transmembrane nucleoporin)
- POM121B (POM121 transmembrane nucleoporin B (pseudogene))
- POM121C (POM121 transmembrane nucleoporin C)
- PRKCB (protein kinase C beta)
- PSAP (prosaposin)
- RLIM (ring finger protein, LIM domain interacting)
- SMARCC1 (SWI/SNF related BAF chromatin remodeling complex subunit C1)
- SP1 (Sp1 transcription factor)
- SPTY2D1 (SPT2 chromatin protein domain containing 1)
- SUPT6H (SPT6 homolog, histone chaperone and transcription elongation factor)
- SURF4 (surfeit 4)
- TCF19 (transcription factor 19)
- TGFBR1 (transforming growth factor beta receptor 1)
- TM9SF3 (transmembrane 9 superfamily member 3)
- TOP3A (DNA topoisomerase III alpha)
- TXNRD1 (thioredoxin reductase 1)
- UBQLN1 (ubiquilin 1)
- WRAP73 (WD repeat containing, antisense to TP73)
